Organism: Homo sapiens
Source: Harmonizome dataset GO Molecular Function Annotations
Set type: molecular function
Association: gene-molecular function associations from curated gene annotations
Measurement: association by literature curation

Genes (13):
- HDAC1 (histone deacetylase 1)
- HDAC10 (histone deacetylase 10)
- HDAC11 (histone deacetylase 11)
- HDAC2 (histone deacetylase 2)
- HDAC3 (histone deacetylase 3)
- HDAC4 (histone deacetylase 4)
- HDAC5 (histone deacetylase 5)
- HDAC6 (histone deacetylase 6)
- HDAC7 (histone deacetylase 7)
- HDAC8 (histone deacetylase 8)
- HDAC9 (histone deacetylase 9)
- SIRT1 (sirtuin 1)
- SIRT6 (sirtuin 6)

Gene list: histone deacetylase activity (h3-k9 specific)
Catalysis of the reaction: histone H3 N6-acetyl-L-lysine (position 9) + H2O = histone H3 L-lysine (position 9) + acetate. This reaction represents the removal of an acetyl group from lysine at position 9 of the histone H3 protein. (Gene Ontology, GO_0032129)
Link: http://amigo.geneontology.org/amigo/term/GO:0032129
